# Ston1

Organism: Mus musculus
Source: miEAA, miRTarBase mature

microRNAs (4):
- mmu-miR-126a-3p
- mmu-miR-1930-5p
- mmu-miR-3065-5p
- mmu-miR-702-3p
